Relations of Homo sapiens ATG12 in MSigDB transcription factor motif sets, through Pathway Commons

ATG12 has its expression controlled by AHR; EGR1; EGR2; EGR3; EGR4; GATA1; HOXA9; MAZ; MEIS1; NF1; PAX4; RREB1; SP1; TAL1; TCF3.